Organism: Homo sapiens
Source: Harmonizome dataset DisGeNET Gene-Disease Associations
Set type: disease
Association: gene-disease associations curated from genetic association studies
Measurement: genetic association by data aggregation from genome-wide association and other genetic association studies

Genes (721):
FADS1 TFEB ZNF236 CAT H4C5 KHSRP ISG20 SOD1 IGF1R ATRNL1 TOR1AIP1 NCF2 SLC12A9 LGALS3BP FOS SLC10A1 SERPINF1 E2F1 IKBKB CRLS1 LGALS3 APOA4 CYP7B1 NMU H4C13
P2RX4 APOC3 NRG4 ATN1 HSPA1A HPGDS IRS1 TRAF6 PC MAPK1 ALDH8A1 IRF7 TFRC ACLY MAPK3 MT-ND6 P2RX5 ESR1 RUNX1 FFAR4 HBA1 TNFRSF1A POLG2 TBK1 ALDH4A1
GAB2 UCP2 LOC102724197 FNDC5 F12 TM7SF2 PTK2B ALOX15 FAP NR1H4 GCG H4C14 CXCL1 RIPK3 SLCO1A2 GPBAR1 HADHA ITGAM ESR2 STK24 SLC17A5 P2RX2 FGF21 PIN1 SOX9
MAPK8 NFE2L2 ACAT1 CXCL10 IL18 PRDX5 DGCR8 CHUK TCF3 THRB DLAT LPL EIF2S1 PLPP1 NR0B2 CSF3 CYP3A7 ACSS2 CBR1 OLR1 GTF2H1 PARP1 SLCO1B3 PTGS2 CXCR4
MCL1 REG3G CELA3A SYCE1L AHR SIRT6 SART1 TNFRSF1B LEP HSPA1B TP53 RETN PIK3CG SCD SMCP GH1 RCBTB1 LOXL2 CLTC KLHL1 KLRC4-KLRK1 FTO HSD17B6 NNMT ALDH1A3
ABCD1 CETP ABCG5 LAMA1 IDE GPS2 WNK1 PNPLA3 HADHB BAAT CEACAM1 PPARGC1A CRK BAX RENBP SIRT3 FOXA2 AKT1 ELOVL6 CHI3L1 NR1I3 FST ABCC2 GCKR TMPRSS6
CXCR2 TNFRSF4 MAP3K5 KEAP1 HAMP NR1H3 ADIPOR1 CCL7 CMKLR1 PRKAB1 CCL4L1 ATP5F1A SETMAR GDF15 CCL11 ITGAX MIF ABCB11 NCOA2 ELANE NR2C2 ERG FZD4 SLPI TM6SF2
CXCR3 CRP CYP3A4 TSKU OXER1 IL2RB SREBF1 MT1B P2RY2 APOA1 SIRT1 MOK PIAS4 MYD88 HNRNPU SFRP5 GCLC HSD11B1 NAT10 ABCG2 ACOT13 TRIM47 H4C16 SETD2 MPP1
ITGA5 LEPR SLC2A2 HNF1A TNFSF10 MAP3K11 AKR1B1 IGF1 NOX4 XCL1 MAOA ACSL4 RNF19A NQO1 BMS1 FFAR1 CDK9 SPTBN1 RELA HDAC2 IL22 SIRT7 DSPP MADCAM1 H4C9
CASP1 GPX1 ABCC3 AEBP1 HFE H4C8 LGR6 NRIP1 OR10A4 FADS2 GNMT CSF2 DUSP9 FSCN1 ERP44 MFN2 PLG EXOSC3 LCN2 AVP HMGB1 ABCB1 SREBF2 EIF2S2 GSTM2
MST1R PNPLA2 LATS2 ANXA1 MPO APP H4C15 NOS3 CPS1 CREBZF GPR151 LIF ANGPTL4 IL4 SHH MTTP GRAP2 GRN SLC10A2 PLIN2 ENHO MGAM IL13 NR5A2 FCGR2B
SYK CCL4L2 TMEFF2 ULK1 TLR6 OCLN MRGPRX3 GCK CES2 NR4A1 SYT1 FOXO1 GSR IL1RN SLCO1B1 KLRK1 CFLAR IFNG RIPK1 ATF6 AGT DNER G0S2 PON2 IL1A
POU2F1 TLR9 HDAC3 ST3GAL4 MAT1A ACE MTHFR P2RX6 JUNB SQLE ADRA2A ZC4H2 CYP4A11 CASP9 H4C12 SLC27A5 AR CD36 SLC5A2 CD5L SIRT4 H4C11 STS ABCA8 IL13RA2
CYP1A2 STAT1 P2RY1 ALPP GFER H4C4 MRGPRX1 HNF4A KMT2D LIPA TUBA8 ZGLP1 SAMM50 GSTK1 NTS PRKAA2 F2 GSDMD ROS1 ALDH1A2 FBL GADD45A RTL1 CD40 SHBG
DGAT2 GPX4 CFH CHPT1 KDR GABPA GNAI1 CYP2E1 GOLGA6A H4C6 BCL2A1 LPIN1 TIMP1 SLC25A47 CASP2 INSR MUC2 FASN CD68 PPARG DICER1 GPR119 ERN1 IL3 ITGAV
DNMT1 SULT1E1 BLVRA JUN CD1D AHSA1 ATG16L1 FOLR2 MOGAT1 CTSD TFF3 PYCARD CDKN2A ACTB SNAI1 CD34 GORASP1 ADIPOR2 TXNRD1 EPCAM ARNT PRDX4 NLRP3 PGLYRP2 FGF5
DPP4 ADAMTS13 PHGDH KHDRBS1 DIO3 MTOR SELENOP PTPN11 CORIN NR1I2 NSD2 PKM PPARD HLA-DQA1 APOE FAS CCN3 MLKL PIK3CD AHSG SLC4A1 TLR2 MGAT2 CRNKL1 MERTK
HSPA12A GSTM1 CASP8 DDC G6PD CNBP IL10 PGRMC1 CEPT1 CCL4 NPC2 GRK2 TLR7 SRSF3 PPIG OTC CYP27A1 PTPN2 GPT PHYH S100A8 PIK3R3 TAFAZZIN AHCY ITGB2
HLA-C XPO4 VTN DCTN4 MMP9 SLC22A1 INTU STC2 LITAF PDK4 FGF19 FAT1 ITPR2 ARID1A DCN ICAM1 ABCG1 ADIPOQ ADH4 GGTLC1 IFNA1 GDE1 H4C1 TLR3 SRSF10
ANGPT1 ACACB PRKAA1 COL1A1 PPARA GSTP1 ANPEP RARRES2 GPRC6A PEMT SIGLEC7 PRMT3 FUT1 TLR4 THBD TNFAIP3 TGFB1 CYP4F3 ALDH2 HMGCR SMARCA4 HSPA5 ADH1B CLU VDAC1
SPRED2 NOTCH1 NPPC NCF1 HP AREG ASRGL1 FDFT1 MPST TNFRSF6B CYP8B1 ACSL5 AKR1A1 GAL HMOX1 CD14 MTDH GP1BA TUBB2A GRB2 H6PD STAT3 MOCOS SQSTM1 CTNNB1
TGM2 NR3C1 DECR1 TRAF3 NTRK2 P2RX1 ALDH1A1 PRKCB JAK2 SESN3 TFR2 STAM HCFC1 IL1B PIK3CA EHMT1 PLPPR4 FGR CYP2B6 PLIN5 NUP62 STK11 PON1 ACADVL PCSK9
AFP SLCO2B1 MEFV ABCA1 LRRC7 PSMD12 LRPAP1 GLRX CCR5 ACSL1 SERPINB2 LUM P2RX7 CYP2R1 VDR PDLIM3 ALDH18A1 ACO1 ALB MUC1 PTGES HILPDA ACACA SMPD1 BCL2
MRGPRX4 HSPA8 CISD2 ABCG8 MMP2 LBP SOD2 HIF1A IRF6 GPR183 CUX1 PCK1 P4HB INS ETS1 H4C3 XBP1 RASSF1 HAVCR2 RBP4 TMBIM1 LAMP1 APOB MLXIPL MT-CO1
WWTR1 AGER RDX CCR2 LBR LTB CYBA CCN2 PLA2G4C P2RX3 PARVB YAP1 ALOX12 EIF2S3 XPR1 IL17A NBN C3 PSIP1 NOC2L IRS2 BHLHE23 GPC3 TIMP3 HCLS1
ACKR3 ALDH1B1 RYR2 VEGFA ANGPT2 RUNX3 MC4R MMRN1 TNF NAMPT KRT18 SELE FABP1 F5 GSTA1 PLA2G6 AKR1B10 PIK3CB H4C2 PIK3R1 CCL5 GIP SEMA6A CHIT1 ROCK1
TNFSF13B CD44 CPT2 MLYCD SLC11A2 CIDEB SGMS2 PLD1 TXNIP FBXW5 MT-CO2 IL6 CIDEC SIDT2 ARID4B CPT1A HGF CD38 UBD A2M AIMP2 IL2RA MT-CO3 MAPK14 NOG
SIRT2 GLP1R CCRL2 IFNA13 VCAM1 SLC26A3 CCK CXCL8 DKK1 LYZ SERPINA1 HLA-DRB1 ZC3H12A ARRDC3 PPARGC1B LDLR PCTP SMAD4 CASP3 RORA CCL2 ADAM17 EZH2 SPP1 ZBTB20
SLCO6A1 DNMT3B SI MMP1 EGFR LPCAT3 POLDIP2 CDKN1A ACADM CYBB CCL27 TCF7L2 DLK1 PRG4 S100A10 DGAT1 PTPN1 FABP4 MAP3K7 LPAR3 CXCL2

Gene set: Fatty Liver Disease
A lipid storage disease characterized by the accumulation of large vacuoles of triglyceride fat in liver cells via the process of steatosis. (Human Disease Ontology, DOID_9452)
Link: https://www.disgenet.org/browser/0/1/0/C2750440
